Gene list: GPC6
Species: Homo sapiens
Database: Harmonizome dataset Pathway Commons Protein-Protein Interactions
Description: glypican 6. The glypicans comprise a family of glycosylphosphatidylinositol-anchored heparan sulfate proteoglycans, and they have been implicated in the control of cell growth and cell division. The glypican encoded by this gene is a putative cell surface coreceptor for growth factors, extracellular matrix proteins, proteases and anti-proteases. [provided by RefSeq, Jan 2009] (NCBI Entrez Gene Database, 10082)
Link: http://www.ncbi.nlm.nih.gov/gene/10082
Set type: interacting protein
Association: protein-protein associations from low-throughput or high-throughput protein-protein interaction data
Measurement: association by data aggregation

Genes (699):
AAK1 AAMP ACACA ACADM ACAT1 ACOX1 ACTA2 ACTB ACTBL2 ACTN1 AGL AGO1 AGO2 AHCY AHNAK AHSA1 AIFM1 ALB ALDH2 ALDH3A2 ALDH9A1 ALDOC ALYREF AMPD1 ANK2
ANKFY1 ANXA1 ANXA2 ANXA4 ANXA7 APOBEC3B ARF1 ARG1 ATG16L1 ATG3 ATG4B ATG7 ATP1A2 ATP5F1A ATP5F1B ATP5F1C ATP5MG ATP5PO ATP6V1G2 AZGP1 B3GALT6 B3GAT1 B3GAT2 B3GAT3 B4GALT7
BAG4 BCAS2 BCKDHA BCL2L2-PABPN1 BRIX1 BUB3 C18orf32 C1QBP C8orf33 CAD CALML5 CALR CANX CAPZB CARM1 CAT CBR3 CBS CCT2 CCT3 CCT4 CCT6A CCT7 CCT8 CDC5L
CDK4 CDSN CFL1 CHD4 CHTOP CIRBP CKAP4 CKB CLIC1 CLTC CLTCL1 CNN3 COA6 COXFA4 CPSF1 CPSF6 CRKL CSTA CSTB CTPS1 CTSA CTSD CUL3 CYP2C8 CYP4Z2P
DAP3 DAZAP1 DCD DDB1 DDOST DDX1 DDX17 DDX21 DDX24 DDX27 DDX3X DDX5 DGAT2L7P DHX15 DHX30 DHX36 DHX57 DHX9 DKC1 DLAT DLD DLST DNAAF4 DNAJA1 DNAJB1
DNAJC10 DOK1 DOK7 DPF2 DSC2 DSG1 DSG4 DSP DUT DYNC1LI1 EBNA1BP2 ECH1 EEF1A1 EEF1A2 EEF1B2 EEF1G EEF2 EFTUD2 EIF2AK2 EIF4A1 EIF5A EIF5A2 EIF6 ELAVL1 ENO1
ENO2 EPDR1 EPPK1 EPRS1 EWSR1 EXOSC1 EXOSC10 EXOSC2 EXOSC3 EXOSC4 EXOSC9 EXT1 EXT2 EZR F7 FAM91A1 FASN FAU FBL FLCN FLG2 FLNA FLNB FNIP1 FTO
FTSJ3 FUS G3BP1 G3BP2 GABARAP GABARAPL1 GABARAPL2 GAPDH GAR1 GARS1 GART GFAP GLA GLCE GM2A GMPPA GNL3 GPC4 GPI GRSF1 GRWD1 GSN GSTP1 GTF2I GTF3C3
GTPBP4 GUCY2F GXYLT1 GYG1 GYS1 H1-0 H1-10 H1-2 H2AC4 H2AZ2 H2BC13 H2BC21 H4C6 HACD3 HADHA HADHB HAT1 HLA-B HNF4A HNRNPA0 HNRNPA1 HNRNPA2B1 HNRNPA3 HNRNPAB HNRNPC
HNRNPD HNRNPDL HNRNPF HNRNPH1 HNRNPH2 HNRNPH3 HNRNPK HNRNPL HNRNPM HNRNPR HNRNPU HNRNPUL1 HP1BP3 HPRT1 HPSE HPSE2 HS2ST1 HS3ST1 HS3ST2 HS3ST3A1 HS3ST3B1 HS3ST4 HS3ST5 HS3ST6 HS6ST1
HS6ST2 HS6ST3 HSD17B10 HSD17B4 HSDL2 HSP90AA1 HSP90AA2P HSP90AB1 HSP90B1 HSPA1B HSPA1L HSPA4 HSPA4L HSPA5 HSPA6 HSPA7 HSPA8 HSPA9 HSPB1 HSPD1 HSPE1 HSPH1 HYOU1 IARS1 IGF2BP1
IGF2BP2 IGF2BP3 IGHG2 IGHM IGKV1-5 ILF2 ILF3 IMPDH2 IPO5 IRGQ JUP KARS1 KBTBD6 KCNH2 KEAP1 KHSRP KRT1 KRT10 KRT13 KRT14 KRT16 KRT17 KRT2 KRT24 KRT3
KRT31 KRT33B KRT35 KRT4 KRT5 KRT6A KRT6B KRT6C KRT71 KRT75 KRT76 KRT77 KRT78 KRT80 KRT82 KRT85 KRT9 KYAT3 LANCL1 LARP1 LDHA LETM2 LGALS3BP LGALS7B LGMN
LIN7A LLGL1 LMNA LRP1 LRP10 LRP12 LRP2 LRP8 LRRC15 LSM2 LUC7L2 LYAR MAP1B MARS1 MATR3 MCCC2 MCM3 MCM5 MDH2 MIF MOV10 MPP2 MSH6 MTHFD1 MTPN
MTREX MYBBP1A MYH9 MYL6 NACA NAP1L1 NAP1L4 NBR1 NCBP1 NCOA7 NDST1 NDST2 NDST3 NDST4 NEDD4 NEK9 NFKB1 NIF3L1 NIP7 NIPSNAP1 NIPSNAP2 NKRF NME1 NOC3L NOM1
NOP2 NPM1 NSMAF NUCLEOLIN NUDT1 NUDT16L1 NUDT21 NUP210 NUP214 NUP88 NXF1 P4HB PABPC1 PABPC4 PABPN1 PACS1 PAICS PAIP2 PCBD1 PCBP1 PCBP2 PCMT1 PDCD6 PDHB PDIA3
PDIA6 PDXK PEBP1 PFN1 PFN2 PGAM2 PGK1 PHB1 PHB2 PHGDH PIP PKM PKP1 PLEC PLOD1 PLOD3 PLRG1 PLS3 POF1B POFUT2 POLR1A POLR2A POLR2E PPA1 PPIA
PPP1CC PPP2CA PPP2R1A PPP2R2B PPP3CB PRDX1 PRDX2 PRDX3 PRDX4 PRDX6 PRH2 PRKAA1 PRKAG1 PRKCI PRKCZ PRKDC PRMT1 PRMT5 PRPF19 PRPF38B PRPF39 PRPF6 PRPH PRRC2C PSMA6
PSMB1 PSMB2 PSMB5 PSMC3 PSMC4 PSME3 PSPC1 PTBP1 PUF60 PURA PWP1 PYGL QPCT RAB11FIP5 RAB15 RAB1A RAB33B RAB39A RAB3GAP2 RAB7A RAE1 RANBP2 RANBP6 RBBP4 RBBP6
RBM14 RBM28 RBM34 RBM39 RBM4B RBMXL2 RCBTB1 RCC2 RCN2 RDX RFC1 RFC2 RFC4 RFC5 RNMT RO60 RPF2 RPL10 RPL10A RPL10L RPL11 RPL12 RPL13 RPL13A RPL14
RPL15 RPL18 RPL18A RPL19 RPL21 RPL22 RPL23 RPL23A RPL24 RPL26L1 RPL27 RPL28 RPL3 RPL30 RPL31 RPL34 RPL35A RPL36 RPL37A RPL4 RPL5 RPL6 RPL7 RPL7A RPL7L1
RPL8 RPLP0 RPLP1 RPLP2 RPN1 RPS10 RPS11 RPS13 RPS14 RPS15A RPS16 RPS17 RPS18 RPS19 RPS2 RPS20 RPS23 RPS24 RPS25 RPS3 RPS4X RPS5 RPS6 RPS7 RPS8
RPS9 RPTN RRP1 RRS1 RSL1D1 RTCB RTRAF RUVBL2 S100A11 S100A16 S100A8 S100A9 SAMHD1 SDHA SDHB SEC23A SEC23B SEC24A SEC24B SEC24C SERBP1 SERPINB13 SERPINB2 SERPINB3 SERPINB4
SERPINH1 SF3B1 SF3B3 SF3B4 SFN SFPQ SLC25A3 SLC25A5 SLC25A6 SLK SMARCA4 SMARCB1 SMARCC1 SMARCC2 SMC1A SNRNP200 SNRNP27 SNRNP70 SNRPA SNRPB SNRPC SNRPD1 SNRPD2 SNRPD3 SNRPE
SNRPF SNRPG SPTAN1 SPTBN1 SQSTM1 SRP14 SRRM2 SRRT SRSF1 SRSF10 SRSF11 SRSF2 SRSF3 SRSF4 SRSF5 SRSF7 SSB SSBP1 SSR4 STBD1 STIP1 STRAP STRBP SUPT16H SYNCRIP
TAF15 TAGLN2 TARDBP TBC1D15 TBC1D2B TCP1 TEFM TENM3 TEX10 TF TFG TGM1 TGM3 THOC6 TIA1 TIAL1 TIMM50 TMC1 TMED10 TMEM160 TNRC6B TOP1 TPI1 TRA2A TRAP1
TRIM21 TRIM28 TRIM45 TSLIG3A TSR1 TSR2 TTBK2 TUBA1C TUBA4A TUBB TUBB1 TUBB2A TUBB4B TUFM TUT4 TXN U2AF1 U2AF2 U2SURP UBA5 UBA52 UNC80 VDAC2 VIM VSIG8
VTN WBP2 WDFY3 WDR11 WDR45B WDR5 WDR62 WDR77 XRCC5 XRCC6 XRN2 YAE1 YBX1 YBX3 YTHDC2 YTHDF2 YWHAB YWHAE YWHAQ YWHAZ ZC3H4 ZC3HAV1L ZNF510 ZNF638
